Disease: hereditary spastic paraplegia 42
Species: Danio rerio
Database: Alliance of Genome Resources disease annotations
Description: A hereditary spastic paraplegia that has material basis in mutation in the SLC33A1 gene on chromosome 3q25.31.
Identifier: DOID:0110794
Synonyms: autosomal dominant spastic paraplegia 42; autosomal dominant spastic paraplegia type 42; SPG42
Parent terms: is a autosomal dominant disease; is a hereditary spastic paraplegia
Evidence codes: IEA electronic annotation

Associated genes (1):
- slc33a1 (solute carrier family 33 member 1): implicated via orthology, IEA based on SLC33A1 (Hsa)
